Disease: Familial Myelofibrosis
Species: Homo sapiens
Database: Rat Genome Database disease ontology annotations
Identifier: DOID:9006561
Parent terms: is a myelofibrosis
Child terms with annotated genes: congenital myelofibrosis with anemia, neutropenia, developmental delay, and ocular abnormalities (1); Thrombocytopenia, Anemia, and Myelofibrosis (1)
Evidence codes: EXP inferred from experiment; IAGP association of genotype and phenotype; ISO sequence orthology

Genes annotated directly (4):
- GATA1 (GATA binding protein 1): ISO PMID:12149188
- MPL (MPL proto-oncogene, thrombopoietin receptor): IAGP from ClinVar PMID:18769448
- SH2B3 (SH2B adaptor protein 3): IAGP from ClinVar PMID:25741868
- VPS45 (vacuolar protein sorting 45 homolog): EXP from CTD PMID:23599270

Further genes annotated to more specific terms (2):
- MPIG6B (megakaryocyte and platelet inhibitory receptor G6b)
- RBSN (rabenosyn, RAB effector)
